positive regulation of chemokine (C-C motif) ligand 5 production
Canis lupus familiaris, Gene Ontology annotations

Any process that activates or increases the frequency, rate, or extent of production of chemokine (C-C motif) ligand 5.

Identifier: GO:0071651
Synonyms: positive regulation of CCL5 production; positive regulation of RANTES production; positive regulation of Regulated upon Activation, Normal T-cell Expressed, and Secreted production
Parent terms: is a positive regulation of chemokine production; is a regulation of chemokine (C-C motif) ligand 5 production
Regulates: positively regulates chemokine (C-C motif) ligand 5 production
Aspect: biological process
Evidence codes: IEA electronic annotation

Genes annotated directly: involved in, IEA (4):
TICAM2, MAVS, DEFB124, TRPV4
